Organism: Aspergillus nidulans FGSC A4
Source: Gene Ontology annotations
Aspect: biological process
Evidence codes: IEA electronic annotation

Genes annotated directly (1):
- tah18 (NAPDH-dependent diflavin reductase): involved in, IEA

GO term: positive regulation of nitric oxide biosynthetic process
Any process that activates or increases the frequency, rate or extent of the chemical reactions and pathways resulting in the formation of nitric oxide.
Identifier: GO:0045429
Synonyms: positive regulation of nitric oxide anabolism; positive regulation of nitric oxide biosynthesis; positive regulation of nitric oxide formation; positive regulation of nitric oxide synthesis; up regulation of nitric oxide biosynthetic process; up-regulation of nitric oxide biosynthetic process
Parent terms: is a positive regulation of biosynthetic process; is a regulation of nitric oxide biosynthetic process
Regulates: positively regulates nitric oxide biosynthetic process
